Organism: Rattus norvegicus
Source: miRDB v6.0
Method: targets predicted by MirTarget, scored from 50 to 100; a score above 80 is most likely real

Predicted targets, score 80 to 90 (54):
- Aak1 (AP2 associated kinase 1)
- Abca8a (ATP-binding cassette, subfamily A (ABC1), member 8a)
- Abcd1 (ATP binding cassette subfamily D member 1)
- Abhd17b (abhydrolase domain containing 17B, depalmitoylase)
- Acsl1 (acyl-CoA synthetase long-chain family member 1)
- Afdn (afadin, adherens junction formation factor)
- Axin2 (axin 2)
- Bet1l (Bet1 golgi vesicular membrane trafficking protein-like)
- Ccdc93 (CCC complex scaffolding subunit CCDC93)
- Cpsf6 (cleavage and polyadenylation specific factor 6)
- Crebrf (CREB3 regulatory factor)
- Csf1 (colony stimulating factor 1)
- Ddx5 (DEAD-box helicase 5)
- Ddx52 (DExD-box helicase 52)
- Dgcr8 (DGCR8 microprocessor complex subunit)
- Dusp7 (dual specificity phosphatase 7)
- Ebf2 (EBF transcription factor 2)
- Enpp4 (ectonucleotide pyrophosphatase/phosphodiesterase 4)
- Ezr (ezrin)
- Frk (fyn-related Src family tyrosine kinase)
- Gpm6a (glycoprotein m6a)
- Hykk (hydroxylysine kinase)
- Irgq (immunity-related GTPase Q)
- Klhl29 (kelch-like family member 29)
- Lhfpl2 (LHFPL tetraspan subfamily member 2)
- Mageb18 (MAGE family member B18)
- Mmd (monocyte to macrophage differentiation-associated)
- Mtfr1l (mitochondrial fission regulator 1-like)
- Naf1 (nuclear assembly factor 1 ribonucleoprotein)
- Ntng1 (netrin G1)
- Plcb1 (phospholipase C beta 1)
- Ppp1r3a (protein phosphatase 1, regulatory subunit 3A)
- Psd4 (pleckstrin and Sec7 domain containing 4)
- Ptprj (protein tyrosine phosphatase, receptor type, J)
- Rad17 (RAD17 checkpoint clamp loader component)
- Ralgapb (Ral GTPase activating protein non-catalytic subunit beta)
- Reln (reelin)
- Rnd3 (Rho family GTPase 3)
- Rtn3 (reticulon 3)
- Selenot (selenoprotein T)
- Septin4 (septin 4)
- Slc19a2 (solute carrier family 19 member 2)
- Slc35a1 (solute carrier family 35 member A1)
- Slit3 (slit guidance ligand 3)
- Smad4 (SMAD family member 4)
- Spmip9 (sperm microtubule inner protein 9)
- Srd5a1 (steroid 5 alpha-reductase 1)
- Ssbp3 (single stranded DNA binding protein 3)
- Tox4 (TOX high mobility group box family member 4)
- Tsr2 (TSR2, ribosome maturation factor)
- Xpo4 (exportin 4)
- Zc3h7a (zinc finger CCCH type containing 7 A)
- Zfyve16 (zinc finger FYVE-type containing 16)
- Znf846 (zinc finger protein 846)

Predicted targets, score 90 to 100 (30):
- Golm2 (golgi membrane protein 2)
- Ptprm (protein tyrosine phosphatase, receptor type, M)
- Cldn11 (claudin 11)
- Adamts9 (ADAM metallopeptidase with thrombospondin type 1 motif, 9)
- Lrp1 (LDL receptor related protein 1)
- Pcsk9 (proprotein convertase subtilisin/kexin type 9)
- Ppp1r15b (protein phosphatase 1, regulatory subunit 15B)
- Ccnj (cyclin J)
- Cltc (clathrin heavy chain)
- Rbm47 (RNA binding motif protein 47)
- Mgrn1 (mahogunin ring finger 1)
- Runx2 (RUNX family transcription factor 2)
- 2010106E10Rikl (RIKEN cDNA 2010106E10 gene like)
- Trak2 (trafficking kinesin protein 2)
- Gxylt1 (glucoside xylosyltransferase 1)
- Satb2 (SATB homeobox 2)
- Pde3b (phosphodiesterase 3B)
- Calu (calumenin)
- Cep55 (centrosomal protein 55)
- Tm9sf2 (transmembrane 9 superfamily member 2)
- Bicc1 (BicC family RNA binding protein 1)
- Unc5c (unc-5 netrin receptor C)
- Chn1 (chimerin 1)
- Esrrg (estrogen-related receptor gamma)
- Aifm2 (AIF family member 2, ferroptosis suppressor)
- Lamc1 (laminin subunit gamma 1)
- Etnk1 (ethanolamine kinase 1)
- Fut9 (fucosyltransferase 9)
- Tsc22d1 (TSC22 domain family, member 1)
- Zeb1 (zinc finger E-box binding homeobox 1)

Transcript models since retired from RefSeq, score 80 or more (2):
- NM_001108631
- NM_001134361

microRNA: rno-miR-205
